Organism: Rattus norvegicus
Source: Gene Ontology annotations
Aspect: biological process
Evidence codes: ISO sequence orthology

Genes annotated directly (1):
- Atoh1 (atonal bHLH transcription factor 1): acts upstream of or within, ISO

GO term: auditory receptor cell fate determination
The process in which a cell becomes capable of differentiating autonomously into an auditory hair cell regardless of its environment; upon determination, the cell fate cannot be reversed.
Identifier: GO:0042668
Synonyms: auditory hair cell fate determination
Parent terms: is a neuron fate determination; part of auditory receptor cell fate commitment
